# SEBASTIAN SYNDROME

Organism: Homo sapiens
Source: DisGeNET, all sources
Class: Disease or Syndrome

Score 0.3 or more (1):
- MYH9 (myosin heavy chain 9)

Score 0.1 to 0.3 (1):
GCG

Score below 0.1, mostly text-mined (40):
- MYH2 (myosin heavy chain 2)
- EGF (epidermal growth factor)
- THPO (thrombopoietin)
- IMMT (inner membrane mitochondrial protein)
- NOD2 (nucleotide binding oligomerization domain containing 2)
- ACTB (actin beta)
- BCL2 (BCL2 apoptosis regulator)
- C4BPA (complement component 4 binding protein alpha)
- RUNX1 (RUNX family transcription factor 1)
- DPP4 (dipeptidyl peptidase 4)
- SLC26A3 (solute carrier family 26 member 3)
- FLI1 (Fli-1 proto-oncogene, ETS transcription factor)
- GH1 (growth hormone 1)
- GLP1R (glucagon like peptide 1 receptor)
- GP9 (glycoprotein IX platelet)
- IGF1 (insulin like growth factor 1)
- IGFBP4 (insulin like growth factor binding protein 4)
- ITGA2B (integrin subunit alpha 2b)
- ITGB3 (integrin subunit beta 3)
- LBP (lipopolysaccharide binding protein)
- MPL (MPL proto-oncogene, thrombopoietin receptor)
- ODC1 (ornithine decarboxylase 1)
- PRNP (prion protein (Kanno blood group))
- RPS19 (ribosomal protein S19)
- CXCL12 (C-X-C motif chemokine ligand 12)
- SLC15A1 (solute carrier family 15 member 1)
- TAPBP (TAP binding protein)
- PRDX2 (peroxiredoxin 2)
- WNT5A (Wnt family member 5A)
- GFI1B (growth factor independent 1B transcriptional repressor)
- ABCB6 (ATP binding cassette subfamily B member 6 (LAN blood group))
- PNPLA6 (patatin like domain 6, lysophospholipase)
- DKK3 (dickkopf Wnt signaling pathway inhibitor 3)
- SPINK4 (serine peptidase inhibitor Kazal type 4)
- CARD14 (caspase recruitment domain family member 14)
- EHMT1 (euchromatic histone lysine methyltransferase 1)
- TUBB1 (tubulin beta 1 class VI)
- GFM1 (G elongation factor mitochondrial 1)
- ZGLP1 (zinc finger GATA like protein 1)
- TREM2 (triggering receptor expressed on myeloid cells 2)

UMLS: C1854520
